GOLGA6L4
Homo sapiens, miEAA, miRTarBase mature

microRNAs (17):
hsa-miR-335-3p, hsa-miR-1287-3p, hsa-miR-3671, hsa-miR-548u, hsa-miR-4325, hsa-miR-1305, hsa-miR-3185, hsa-miR-4424, hsa-miR-99a-3p, hsa-miR-7161-5p, hsa-miR-4709-3p, hsa-miR-6796-3p, hsa-miR-6819-3p, hsa-miR-6877-3p, hsa-miR-372-5p, hsa-miR-99b-3p, hsa-miR-8087
